GO term: regulation of gene silencing by regulatory ncRNA
Species: Caenorhabditis elegans
Database: Gene Ontology annotations
Description: Any process that regulates the rate, frequency, or extent of gene silencing by RNA. Gene silencing by RNA is the process in which RNA molecules inactivate expression of target genes.
Identifier: GO:0060966
Parent terms: is a regulation of gene expression
Regulates: regulates regulatory ncRNA-mediated gene silencing
Child terms with annotated genes: regulation of regulatory ncRNA-mediated heterochromatin formation (4); negative regulation of gene silencing by regulatory ncRNA (9); regulation of regulatory ncRNA processing (4); regulation of post-transcriptional gene silencing by regulatory ncRNA (11)
Aspect: biological process
Evidence codes: IMP mutant phenotype

Genes annotated directly (1):
- wago-4 (Argonaute protein wago-4): acts upstream of or within positive effect, IMP PMID:30728462

Further genes annotated to more specific terms (16):
- xrn-2 (5'-3' exoribonuclease 2 homolog)
- M02B7.2 (Exonuclease domain-containing protein)
- isy-1 (Protein isy-1)
- dpf-3 (Dipeptidyl Peptidase Four (IV) family)
- B0393.4 (Maelstrom domain-containing protein)
- R02D3.8 (Exonuclease domain-containing protein)
- nrde-3 (Nuclear RNAi defective-3 protein)
- stau-1 (DRBM domain-containing protein)
- lin-28 (Protein lin-28)
- eri-1 (3'-5' exonuclease eri-1)
- elb-1 (Ubiquitin-like domain-containing protein)
- teg-1 (GYF domain-containing protein)
- rde-4 (DRBM domain-containing protein)
- crn-4 (3'-5' exonuclease crn-4)
- rde-10 (RNA interference defective protein 10)
- paxt-1 (Partner of xrn-2 protein 1)
